Disease: autosomal recessive cutis laxa type IID
Species: Drosophila melanogaster
Database: Alliance of Genome Resources disease annotations
Description: An autosomal recessive cutis laxa type II classic type that is characterized by generalized skin wrinkling with sparse subcutaneous fat and dysmorphic progeroid facial featuret and that has material basis in homozygous mutation in the ATP6V1A gene on chromosome 3q13.
Identifier: DOID:0070129
Synonyms: ARCL2D; AUTOSOMAL RECESSIVE CUTIS LAXA TYPE 2D
Parent terms: is a autosomal recessive cutis laxa type II classic type
Evidence codes: IEA electronic annotation

Associated genes (3):
- Vha68-1 (Vacuolar H[+] ATPase 68kD subunit 1): implicated via orthology, IEA based on ATP6V1A (Hsa)
- Vha68-2 (Vacuolar H[+] ATPase 68 kDa subunit 2): implicated via orthology, IEA based on ATP6V1A (Hsa)
- Vha68-3 (Vacuolar H[+] ATPase 68kD subunit 3): implicated via orthology, IEA based on ATP6V1A (Hsa)
